PMC4718665-pone.0147027.s002.xlsx-Sheet1-Supplemental Table S2 Top 15 Up Or Down Regulated Genes By Day Post Inoculation PI
Homo sapiens, Enrichr library Rummagene signatures

Study: PMC4718665
Set type: gene sets mined from supplementary tables of open-access papers
Resource: https://rummagene.com/

Labelled up (28):
- ARID5B (AT-rich interaction domain 5B)
- CDH23 (cadherin related 23)
- CDK11A (cyclin dependent kinase 11A)
- CDK11B (cyclin dependent kinase 11B)
- FOXP1 (forkhead box P1)
- HDAC8 (histone deacetylase 8)
- LFNG (LFNG O-fucosylpeptide 3-beta-N-acetylglucosaminyltransferase)
- MACF1 (microtubule actin crosslinking factor 1)
- MAN2A1 (mannosidase alpha class 2A member 1)
- PABPC1 (poly(A) binding protein cytoplasmic 1)
- PABPC3 (poly(A) binding protein cytoplasmic 3)
- RARA (retinoic acid receptor alpha)
- RERE (arginine-glutamic acid dipeptide repeats)
- RPL11 (ribosomal protein L11)
- RPL21 (ribosomal protein L21)
- RPL4 (ribosomal protein L4)
- RPS10 (ribosomal protein S10)
- RPS23 (ribosomal protein S23)
- RPS7 (ribosomal protein S7)
- RYBP (RING1 and YY1 binding protein)
- SIK3 (SIK family kinase 3)
- SKAP1 (src kinase associated phosphoprotein 1)
- STAG1 (STAG1 cohesin complex component)
- TNFSF10 (TNF superfamily member 10)
- WDR1 (WD repeat domain 1)
- ZBTB20 (zinc finger and BTB domain containing 20)
- ZFAND3 (zinc finger AN1-type containing 3)
- ZNF609 (zinc finger protein 609)
